Organism: Caenorhabditis elegans
Source: WormEnrichr library Anatomic Associations WormBase 2018
Set type: genes associated with an anatomical structure

Genes (39):
apr-1 bar-1 ceh-20 cul-2 cwn-1 cye-1 daf-12 daf-3 dpy-19 dpy-7 egl-18 egl-20 elt-3 eor-1 eor-2 ets-4 hbl-1 hlh-3 let-502 let-70 lin-17 lin-39 lpr-1 mab-5 mig-5
mir-57 nhr-25 nhr-40 plx-1 plx-2 pry-1 psa-3 qua-1 ref-2 unc-40 unc-6 unc-73 unc-83 vab-15

Gene list: P12(WBbt:0004409)
